# autosomal recessive nonsyndromic deafness 21

Organism: Rattus norvegicus
Source: Alliance of Genome Resources disease annotations
Evidence codes: IEA electronic annotation

An autosomal recessive nonsyndromic deafness that is characterized by prelingual onset with severe to profound, stable hearing loss and has material basis in mutation in the TECTA gene on chromosome 11q23.3.

Associated genes (1):
- Tecta (tectorin alpha): implicated via orthology, IEA based on TECTA (Hsa)

Identifier: DOID:0110479
Synonyms: autosomal recessive deafness 21; autosomal recessive nonsyndromic hearing loss 21; DEAFNESS, NEUROSENSORY AUTOSOMAL RECESSIVE 21; DFNB21
Parent terms: is a autosomal recessive nonsyndromic deafness
